Organism: Arabidopsis thaliana
Source: Gene Ontology annotations
Aspect: biological process
Evidence codes: IBA biological aspect of ancestor; IEA electronic annotation; IGI genetic interaction; IMP mutant phenotype

Genes annotated directly (38):
- ABCB19 (ATP binding cassette subfamily B19): acts upstream of or within, IMP PMID:15908594
- ABP1 (endoplasmic reticulum auxin binding protein 1): involved in, IGI with GLP9 PMID:41043433
- ARG1 (Chaperone DnaJ-domain superfamily protein): acts upstream of or within, IMP PMID:9927707 | involved in, IBA
- AT1G16510 (SAUR-like auxin-responsive protein family): acts upstream of or within, IMP PMID:23396598
- AT1G17400 (uncharacterized protein): acts upstream of or within, IGI with AT1G17400, AT5G14090 PMID:27748769 | involved in, IBA
- AT1G42430 (inactive purple acid phosphatase-like protein): acts upstream of or within positive effect, IMP PMID:34367195
- AT2G16005 (MD-2-related lipid recognition domain-containing protein): acts upstream of or within, IMP PMID:27044028
- AT3G26490 (Phototropic-responsive NPH3 family protein): involved in, IBA; IEA
- AT5G14090 (regulator of nonsense transcript protein): acts upstream of or within, IMP PMID:23331961
- AT5G15725 (uncharacterized protein): acts upstream of or within, IMP PMID:23370719
- AUX1 (Transmembrane amino acid transporter family protein): acts upstream of or within, IMP PMID:8688077
- CPI1 (cyclopropyl isomerase): acts upstream of or within, IMP PMID:18223643
- CYP705A22 (cytochrome P450, family 705, subfamily A, polypeptide 22): acts upstream of or within, IMP PMID:23284057
- CYP705A5 (cytochrome P450, family 705, subfamily A, polypeptide 5): acts upstream of or within, IMP PMID:23284057
- EB1B (end binding protein 1B): acts upstream of or within, IMP PMID:18281505
- EIR1 (Auxin efflux carrier family protein): acts upstream of or within, IMP PMID:9843496
- ENP (Phototropic-responsive NPH3 family protein): acts upstream of or within, IGI with NPY2, NPY4, NPY5 PMID:21490067 | involved in, IBA
- GLP9 (germin-like protein 9): involved in, IGI with ABP1 PMID:41043433
- HY5 (Basic-leucine zipper (bZIP) transcription factor family protein): involved in, IMP PMID:26474641
- NPY2 (Phototropic-responsive NPH3 family protein): acts upstream of or within, IGI with NPY4, NPY5, NPY3 PMID:21490067; IGI with NPY2, NPY4, NPY5 PMID:21490067 | involved in, IBA
- NPY3 (Phototropic-responsive NPH3 family protein): acts upstream of or within, IGI with NPY2, NPY4, NPY5 PMID:21490067 | involved in, IBA; IEA
- NPY4 (Phototropic-responsive NPH3 family protein): acts upstream of or within, IGI with NPY2, NPY5, NPY3 PMID:21490067; IGI with NPY2, NPY4, NPY5 PMID:21490067 | involved in, IBA; IEA
- NPY5 (Phototropic-responsive NPH3 family protein): acts upstream of or within, IGI with NPY2, NPY4, NPY3 PMID:21490067; IGI with NPY2, NPY4, NPY5 PMID:21490067 | involved in, IBA; IEA
- NTMC2T4 (Calcium-dependent lipid-binding (CaLB domain) family protein): acts upstream of or within, IMP PMID:21252258
- PID (Protein kinase superfamily protein): acts upstream of or within, IMP PMID:19363095
- PIN3 (Auxin efflux carrier family protein): acts upstream of or within, IMP PMID:22519832
- PIP5K2 (phosphatidylinositol-4-phosphate 5-kinase 2): acts upstream of or within, IMP PMID:21894193
- PKS1 (phytochrome kinase substrate 1): acts upstream of or within, IMP PMID:18024556
- RAC3 (RAC-like 3): involved in, IMP PMID:22683260
- RGF4 (root meristem growth factor-like protein): acts upstream of or within, IMP PMID:22421050 | involved in, IMP PMID:22421050
- RGF6 (root meristem growth factor): acts upstream of or within, IMP PMID:22421050
- RGF9 (root meristem growth factor): acts upstream of or within, IMP PMID:22421050
- RHA1: acts upstream of or within, IMP PMID:18381353
- SHW1 (short hypocotyl in white light1): involved in, IMP PMID:26474641
- SNX1 (sorting nexin 1): acts upstream of or within, IMP PMID:16936718
- SPK1 (guanyl-nucleotide exchange factors;GTPase binding;GTP binding protein): involved in, IMP PMID:22683260
- TAA1 (uncharacterized protein): acts upstream of or within, IMP PMID:18394997
- TAR2 (tryptophan aminotransferase related 2): acts upstream of or within, IGI with TAA1 PMID:18394997

Genes annotated directly: involved in, IBA (4):
- AT1G19115 (uncharacterized protein)
- AT1G67900 (Phototropic-responsive NPH3 family protein)
- AT1G72490 (uncharacterized protein)
- AT5G47800 (Phototropic-responsive NPH3 family protein)

Shown not to apply (4):
- AT2G36810 (ARM repeat superfamily protein): involved in, IMP PMID:9210330
- GRV2 (DNAJ heat shock N-terminal domain-containing protein): involved in, IMP PMID:15466218
- SGR5 (C2H2-like zinc finger protein): involved in, IMP PMID:9210330
- WAV2 (alpha/beta-Hydrolases superfamily protein): involved in, IMP PMID:15659627

GO term: positive gravitropism
The orientation of plant parts towards gravity.
Identifier: GO:0009958
Parent terms: is a gravitropism
